guanidinoacetate methyltransferase deficiency
Xenopus tropicalis, Alliance of Genome Resources disease annotations

A cerebral creatine deficiency syndrome that is characterized by severe intellectual disability, seizures, speech problems and involuntary movements, has material basis in homozygous or compound heterozygous mutation in the GAMT gene on chromosome 19p13.

Identifier: DOID:0050799
Synonyms: CCDS2; cerebral creatine deficiency syndrome 2; creatine deficiency syndrome due to GAMT deficiency; DEFICIENCY OF GUANIDINOACETATE METHYLTRANSFERASE; GAMT deficiency
Parent terms: is a cerebral creatine deficiency syndrome; is a movement disease; is a Language Development Disorders
Evidence codes: IEA electronic annotation

Associated genes (1):
- gamt (guanidinoacetate N-methyltransferase): implicated via orthology, IEA based on GAMT (Hsa), Gamt (Mmu)
